Organism: Homo sapiens
Source: Harmonizome dataset COSMIC Cell Line Gene CNV Profiles
Set type: cell line
Association: gene-cell line associations by copy number variation of gene across cell lines
Measurement: copy number variation by microarray

High copy number (1):
- LINC00226 (long independently transcribed non-coding RNA 226)

Low copy number (6):
- GRID2 (glutamate ionotropic receptor delta type subunit 2)
- OBI1-AS1 (OBI1 antisense RNA 1)
- LINC00446 (long independently transcribed non-coding RNA 446)
- ARPP19 (cAMP regulated phosphoprotein 19)
- CES1P1 (carboxylesterase 1 pseudogene 1)
- ALG1L2 (ALG1 chitobiosyldiphosphodolichol beta-mannosyltransferase like 2)

Gene list: DMS-79
